Organism: Homo sapiens
Source: ChEA3 tissue library, pancreas
Content: genes co-expressed with the factor in samples of this tissue

Co-expressed genes (300):
ZNF136, VWC2L, ZNF197, MSANTD4, ABHD13, DNAJB14, ZNF24, HFM1, MATCAP2, ZNF607, ARPP19, ZNF627, CATSPERE, TAPT1, RPRD1A, KICS2, ATAD1, THAP9, PRMT9, SLC25A46, ZNF502, CTD-2666L21.1, ASNSD1, CCNC, STXBP5L,
ATP6V1H, ANXA7, SMAD5, RARS2, ALKBH1, MICU2, TMED2, FASTKD5, IFT70A, MIER3, SECISBP2L, ZNF596, ACTG1P1, TSNAX, AL022397.1, BBS12, CNOT7, CYP2R1, STX17, CASP12, POLR2M, ZNF329, ZFP28, ASAH2B, SMAD4,
CAPN7, RAB33B, PPP4R2, BTBD10, CSDE1, TAF7, BLTP3B, ANKMY2, FEM1B, TNNI3K, CPEB3, PNRC2, LYSMD3, ATMIN, TMEM38B, TENT4B, RAB30, TRIM23, MARCHF7, ZBTB6, SAMTOR, ZNF570, RAB6C-AS1, TMEM167A, RPL7AP28,
KLHL9, SETMAR, BBS7, C5orf47, TMEM263, RO60, UBE2D3, PCDHA6, METTL14, PAFAH1B1, COG2, RAB11FIP2, G3BP2, ZSCAN32, SUCO, ASB7, CLGN, FAM169A, LIG4, RTCB, RANBP6, C2orf69, MID2, WDR95P, HNRNPH2,
SAMD8, SLC71A1, RSBN1, SPART, ZNF134, ACTR8, RAB5A, SLC39A12, USP38, YIPF7, C9orf72, THAP5, CCDC196, TRAFD1, ZNF23, WDR47, HERPUD2, FAM13C, ZNF770, TADA1, ZNF25, HIGD1A, HCFC2, ZNF510, PLRG1,
RGS22, GNPDA2, PPP1CB, YIPF5, CDR2, FBXO21, EAF1, UFL1, CDC37L1, ZNF148, TMED7, VPS54, MTRF1L, SLC36A4, FBXO30, LIN7C, TMEM167B, MOAP1, GOLT1B, FBXO33, RP11-1365D11.1, SAR1A, AC004159.1, ANKRD13C, ZNF468,
RNF13, NAA30, ZC2HC1C, RP11-731C17.1, BRAP, UFM1, FRS2, THUMPD3, AP5M1, KIAA0232, DYNLT3, RAB39B, MAP2K4, ZIK1, RFK, BPIFC, ZDHHC21, FYTTD1, CDC42, RP11-545M17.2, ZNF10, MORF4L1, RNF14, ZZZ3, ZNF816-ZNF321P,
PLAA, ZFAND4, SLC31A1, MIX23P2, NPM1P47, STX12, NAP1L3, TMTC3, RNF6, ZFP3, ZBTB10, FBXO3, PLEKHF2, BRAFP1, SEC22B, GABRG2, ZNF606, ZNF35, STX3, PPP1R36, SH3GLB1, CAB39L, PJA2, DYNC1LI1, KPNA3,
TENT5A, ARL14EP, RCC2P7, DMXL1, COPB1, APPL1, TAFA4, GRSF1, SARAF, MAPK6, UBR3, ARMH4, RPL7P52, MTMR6, NR3C1, FHIP2A, CCNT1, RP11-301M17.1, KBTBD4, TNKS2, RWDD2A, ZNF14, ATE1, DYNC1I1, DNAJB9,
CLUL1, GDAP1, ZNF420, MINDY3, RP11-193I22.2, SOCS4, ZRANB1, OR13A1, RP11-50D9.4, ZNF778, GHITM, CDS2, ABHD5, HECTD2, CASP3, KLHL2, SARS1, PTBP3, CIPC, RAB18, SERINC1, RPL23AP93, ATL1, C2orf15, RCHY1,
ZKSCAN2, AIFM1P1, GYG1, NECAP1, GTF2B, PSMD6, UBE2W, HPR, EID1, SNX25, GXYLT1, EXOC5, RSL24D1, EML5, GCC1, SIKE1, SMARCE1, TAF13, MIPEPP3, BTBD3, UBL3, GZF1, USP47, RPL30P6, KANSL2,
ENPP4, PITHD1, AC011933.2, TMEM183A, RPS20P15, POLR2B, LEMD3, HLA-DPA2, MAPK8, FAM8A1, PRPF18, RP11-477E3.2, ELOVL4, SPOPL, ECPAS, RCBTB1, ALG10B, ZNF697, ATP2B1, FAM135A, CSNK1G1, FBXL5, YME1L1P1, SPTY2D1, SCOC

Transcription factor: ZNF140 (zinc finger protein 140)
